# DLGAP1-AS2 (DLGAP1 antisense RNA 2)

Organism: Homo sapiens
Source: LncTarD

Positively regulated targets (1):
- YAP1 (Yes1 associated transcriptional regulator): Malignant glioma, cell growth(+);cell proliferation(+);cell migration(+);apoptosis process(-); PMID 31899508
